Organism: Homo sapiens
Source: xCell

Signature 1 from FANTOM (16):
SP140, CD37, BLK, GGA2, CD79A, SNX2, MBD4, CD22, CD19, STAG3, MS4A1, STAP1, PNOC, FCRL2, PWP1, SMC6

Signature 2 from FANTOM (12):
GGA2 FCRL2 CD37 CD79A MBD4 SP140 SMC6 CD22 STAG3 BLK PNOC CD19

Signature 3 from FANTOM (21):
- BLK (BLK proto-oncogene, Src family tyrosine kinase)
- BTK (Bruton tyrosine kinase)
- CD19 (CD19 molecule)
- CD22 (CD22 molecule)
- CD37 (CD37 molecule)
- CD79A (CD79a molecule)
- CSNK1G3 (casein kinase 1 gamma 3)
- DEPDC5 (DEP domain containing 5, GATOR1 subcomplex subunit)
- FCRL2 (Fc receptor like 2)
- GGA2 (golgi associated, gamma adaptin ear containing, ARF binding protein 2)
- MBD4 (methyl-CpG binding domain 4, DNA glycosylase)
- MS4A1 (membrane spanning 4-domains A1)
- PHKB (phosphorylase kinase regulatory subunit beta)
- PNOC (prepronociceptin)
- PWP1 (PWP1 homolog, endonuclein)
- SMC6 (structural maintenance of chromosomes 6)
- SNX2 (sorting nexin 2)
- SP140 (SP140 nuclear body protein)
- STAG3 (STAG3 cohesin complex component)
- STAP1 (signal transducing adaptor family member 1)
- TRAF3 (TNF receptor associated factor 3)

Signature 1 from HPCA (44):
- AFTPH (aftiphilin)
- ARHGAP17 (Rho GTPase activating protein 17)
- BCL2L11 (BCL2 like 11)
- BLK (BLK proto-oncogene, Src family tyrosine kinase)
- BTK (Bruton tyrosine kinase)
- CD180 (CD180 molecule)
- CD19 (CD19 molecule)
- CD22 (CD22 molecule)
- CD37 (CD37 molecule)
- CD79A (CD79a molecule)
- CDC40 (cell division cycle 40)
- CSNK1G3 (casein kinase 1 gamma 3)
- DEF8 (differentially expressed in FDCP 8 homolog)
- DEPDC5 (DEP domain containing 5, GATOR1 subcomplex subunit)
- EGOT (eosinophil granule ontogeny transcript)
- FCRL2 (Fc receptor like 2)
- GGA2 (golgi associated, gamma adaptin ear containing, ARF binding protein 2)
- JMJD1C (jumonji domain containing 1C)
- MBD4 (methyl-CpG binding domain 4, DNA glycosylase)
- MCM9 (minichromosome maintenance 9 homologous recombination repair factor)
- MFN1 (mitofusin 1)
- MIOS (meiosis regulator for oocyte development)
- MS4A1 (membrane spanning 4-domains A1)
- P2RY10 (P2Y receptor family member 10)
- PHKB (phosphorylase kinase regulatory subunit beta)
- PIKFYVE (phosphoinositide kinase, FYVE-type zinc finger containing)
- PNOC (prepronociceptin)
- POU2F1 (POU class 2 homeobox 1)
- PRDM2 (PR/SET domain 2)
- PRDM4 (PR/SET domain 4)
- PRKCB (protein kinase C beta)
- PWP1 (PWP1 homolog, endonuclein)
- RRAS2 (RAS related 2)
- SIPA1L3 (signal induced proliferation associated 1 like 3)
- SLC24A1 (solute carrier family 24 member 1)
- SMC6 (structural maintenance of chromosomes 6)
- SNX2 (sorting nexin 2)
- SP140 (SP140 nuclear body protein)
- SPRING1 (SREBF pathway regulator in golgi 1)
- STAG3 (STAG3 cohesin complex component)
- STAP1 (signal transducing adaptor family member 1)
- TRAF3 (TNF receptor associated factor 3)
- UBE2G1 (ubiquitin conjugating enzyme E2 G1)
- WDR11 (WD repeat domain 11)

Signature 2 from HPCA (10):
CD19 CD22 CD37 CD79A FCRL2 GGA2 MS4A1 PRDM4 SMC6 SNX2

Signature 3 from HPCA (8):
- CD19 (CD19 molecule)
- TNFRSF13B (TNF receptor superfamily member 13B)
- BLK (BLK proto-oncogene, Src family tyrosine kinase)
- STAP1 (signal transducing adaptor family member 1)
- SPIB (Spi-B transcription factor)
- VPREB3 (V-set pre-B cell surrogate light chain 3)
- FCRL2 (Fc receptor like 2)
- HLA-DOA (major histocompatibility complex, class II, DO alpha)

Signature 1 from NOVERSHTERN (65):
MGAT5, RECQL5, ITSN2, HDAC7, CD79B, CD19, HTR3A, AICDA, CD37, DNASE1, KCNN3, CNR1, S1PR2, CD72, TERT, CNR2, IL17A, CNOT1, STAP1, SYPL1, LY86, FCRL2, SPIB, MBD4, SP140,
TNFRSF13B, GDI2, INPP5B, DAXX, HLA-DOA, TCL6, IFNW1, CD79A, PNOC, BLK, DCLRE1C, MS4A1, CXCR5, ARHGAP17, ACTN2, TCL1B, AFF2, ATF7IP, GPR18, PGR, SIPA1L3, POU2F2, QRSL1, CD180, IKZF3,
SEC62, PAX5, MYOT, SLC30A4, VPREB3, CD22, STAG3, TNFRSF17, TCL1A, CD53, WASHC4, PIKFYVE, RNGTT, UTP6, LSM6

Signature 2 from NOVERSHTERN (76):
- ANKMY1 (ankyrin repeat and MYND domain containing 1)
- AP3B1 (adaptor related protein complex 3 subunit beta 1)
- BAIAP3 (BAI1 associated protein 3)
- BLK (BLK proto-oncogene, Src family tyrosine kinase)
- BMP8B (bone morphogenetic protein 8b)
- C5orf15 (chromosome 5 open reading frame 15)
- CCR6 (C-C motif chemokine receptor 6)
- CD180 (CD180 molecule)
- CD19 (CD19 molecule)
- CD37 (CD37 molecule)
- CD53 (CD53 molecule)
- CD72 (CD72 molecule)
- CD79A (CD79a molecule)
- CD79B (CD79b molecule)
- CEACAM21 (CEA cell adhesion molecule 21)
- CEPT1 (choline/ethanolamine phosphotransferase 1)
- CHAD (chondroadherin)
- CIITA (class II major histocompatibility complex transactivator)
- COL19A1 (collagen type XIX alpha 1 chain)
- CR1 (complement C3b/C4b receptor 1 (Knops blood group))
- CSNK1G3 (casein kinase 1 gamma 3)
- CXCR5 (C-X-C motif chemokine receptor 5)
- DCLRE1C (DNA cross-link repair 1C)
- DEPDC5 (DEP domain containing 5, GATOR1 subcomplex subunit)
- FCRL2 (Fc receptor like 2)
- GGA2 (golgi associated, gamma adaptin ear containing, ARF binding protein 2)
- GPR25 (G protein-coupled receptor 25)
- GPRC5D (G protein-coupled receptor class C group 5 member D)
- HLA-DOA (major histocompatibility complex, class II, DO alpha)
- HLA-DPB1 (major histocompatibility complex, class II, DP beta 1)
- HSPA4 (heat shock protein family A (Hsp70) member 4)
- HTR3A (5-hydroxytryptamine receptor 3A)
- IKZF3 (IKAROS family zinc finger 3)
- KCNIP2 (potassium voltage-gated channel interacting protein 2)
- LY86 (lymphocyte antigen 86)
- LY9 (lymphocyte antigen 9)
- MAP3K9 (mitogen-activated protein kinase kinase kinase 9)
- MARF1 (meiosis regulator and mRNA stability factor 1)
- MGAT5 (alpha-1,6-mannosylglycoprotein 6-beta-N-acetylglucosaminyltransferase)
- MMP17 (matrix metallopeptidase 17)
- MRM1 (mitochondrial rRNA methyltransferase 1)
- MS4A1 (membrane spanning 4-domains A1)
- NSUN5 (NOP2/Sun RNA methyltransferase 5)
- NUP160 (nucleoporin 160)
- P2RY10 (P2Y receptor family member 10)
- PAX5 (paired box 5)
- PLA2G2D (phospholipase A2 group IID)
- POLR3K (RNA polymerase III subunit K)
- QRSL1 (glutaminyl-tRNA amidotransferase subunit QRSL1)
- RIC3 (RIC3 acetylcholine receptor chaperone)
- RO60 (Ro60, Y RNA binding protein)
- RPS11 (ribosomal protein S11)
- RPS16 (ribosomal protein S16)
- S1PR4 (sphingosine-1-phosphate receptor 4)
- SMC6 (structural maintenance of chromosomes 6)
- SNX2 (sorting nexin 2)
- SP140 (SP140 nuclear body protein)
- SPIB (Spi-B transcription factor)
- STAP1 (signal transducing adaptor family member 1)
- TCL1A (TCL1 family AKT coactivator A)
- TCL1B (TCL1 family AKT coactivator B)
- TLR7 (toll like receptor 7)
- TNFRSF13B (TNF receptor superfamily member 13B)
- TNFRSF17 (TNF receptor superfamily member 17)
- UTP6 (UTP6 small subunit processome component)
- VPREB3 (V-set pre-B cell surrogate light chain 3)
- WASHC4 (WASH complex subunit 4)
- WDR11 (WD repeat domain 11)
- ZNF154 (zinc finger protein 154)
- ZNF202 (zinc finger protein 202)
- ZNF208 (zinc finger protein 208)
- ZNF37A (zinc finger protein 37A)
- ZNF638 (zinc finger protein 638)
- ZNF688 (zinc finger protein 688)
- ZNF701 (zinc finger protein 701)
- ZZZ3 (zinc finger ZZ-type containing 3)

Signature 3 from NOVERSHTERN (55):
TCL1A CNR1 STAG3 RECQL5 SLC30A4 RNGTT TERT CD79A POU2F2 SPIB DCLRE1C CD72 TNFRSF17 PAX5 MBD4 CNOT1 IKZF3 MYOT ATF7IP BLK LSM6 CXCR5 MS4A1 TCL6 AICDA
PNOC SYPL1 TCL1B CD79B S1PR2 STAP1 CD19 PIKFYVE HTR3A IFNA2 AFF2 ACTN2 UTP6 CD37 GPR18 KCNN3 SLC13A2 LY86 CD53 SP140 VPREB3 CD22 FCRL2 ITSN2 HLA-DOA
INPP5B IL17A IFNW1 GDI2 QRSL1

Cell type: B-cells
